Organism: Canis lupus familiaris
Source: Gene Ontology annotations
Aspect: biological process
Evidence codes: IEA electronic annotation

Genes annotated directly (1):
- PPP1R15A (protein phosphatase 1 regulatory subunit 15A): involved in, IEA

GO term: positive regulation of translational initiation in response to stress
Any process that activates or increases the frequency, rate or extent of translation initiation as a result of a stimulus indicating the organism is under stress.
Identifier: GO:0032058
Synonyms: up regulation of translation initiation in response to stress; up-regulation of translation initiation in response to stress; upregulation of translation initiation in response to stress
Parent terms: is a positive regulation of translational initiation; part of response to stress
